# PMC2519122__F1

Organism: Homo sapiens
Source: Harmonizome dataset PFOCR Pathway Figure Associations 2024
Set type: pathway
Association: protein-pathway associations extracted from figures in published literature
Measurement: association by literature curation

Role of mTOR in anticancer drug resistance (Pathway Figure Optical Character Recognition, )

Genes (8):
EIF4E, GRB2, IRS1, NF1, PDK1, PTEN, RHEB, TSC1

Study: PMC2519122
Link: https://pfocr.wikipathways.org/figures/PMC2519122__F1.html
